Organism: Homo sapiens
Source: Probes & Drugs

Targets (12):
- ADRA1A (adrenoceptor alpha 1A): biochemical pActivity 7.04
- ADRA1B (adrenoceptor alpha 1B): biochemical pActivity 7.04
- ADRA1D (adrenoceptor alpha 1D): biochemical pActivity 7.04
- ADRA2A (adrenoceptor alpha 2A): biochemical pActivity 7.98
- ADRA2B (adrenoceptor alpha 2B): biochemical pActivity 7.98
- ADRA2C (adrenoceptor alpha 2C): biochemical pActivity 7.98
- DRD1 (dopamine receptor D1): biochemical pActivity 7.4
- DRD2 (dopamine receptor D2): biochemical pActivity 7.4
- DRD3 (dopamine receptor D3): biochemical pActivity 7.4
- DRD4 (dopamine receptor D4): biochemical pActivity 7.4
- DRD5 (dopamine receptor D5): biochemical pActivity 7.4
- HTR1A (5-hydroxytryptamine receptor 1A): biochemical pActivity 6.37

Compound: MEZILAMINE
